Organism: Homo sapiens
Source: Alliance of Genome Resources disease annotations
Evidence codes: IAGP association of genotype and phenotype

Associated genes (1):
- SKOR2 (SKI family transcriptional corepressor 2): implicated, IAGP

Disease: Valence-Farazi cerebellar ataxia syndrome
An autosomal recessive cerebellar ataxia characterized by hypotonia, delayed motor development with mildly delayed walking, ataxic gait, clumsiness, and cerebellar hypoplasia or dysplasia on brain imaging that has material basis in homozygous mutation in the SKOR2 gene on chromosome 18q21.
Identifier: DOID:0070721
Synonyms: VAFCAS
Parent terms: is a autosomal recessive cerebellar ataxia
